Rhodopseudomonas palustris: curated Gene Ontology annotations
Source: UniProt-GOA
Evidence codes: EXP inferred from experiment; IDA direct assay

periplasmic space (cellular component, GO:0042597)
- P86318 (Cytochrome c2): located in, IDA PMID:20697695
- P86317 (Cytochrome c2): located in, IDA PMID:20697695

homoserine O-succinyltransferase activity (molecular function, GO:0008899)
- metAS (Homoserine O-succinyltransferase): enables, EXP PMID:28581482
